Organism: Homo sapiens
Source: ChEA3 tissue library, adipose
Content: genes co-expressed with the factor in samples of this tissue

Co-expressed genes (300):
RNF103, PDXDC1, RCN1P2, SRD5A3, ZNF383, SLC25A18, GTF2IP7, AFG3L1P, COQ10A, ADAP2, RP11-77H9.1, NUDT3, MAP1LC3B2, LTC4S, TBXA2R, CCDC162P, RP11-481L19.2, ZNF16, ZIK1, RP11-322N21.2, AC013474.4, ZNF763, SCML4, SLC25A21, VWA5B1,
RP11-157F24.1, FADS2B, TMEM247, PPP1R2P4, AC096579.13, ADH1C, C11orf97, RNASE10, DEFA6, SRGAP2D, ENPP7P3, KNOP1P1, RP11-481L19.3, COX7BP2, RETNLB, IL21, OR6F1, RP11-166N6.3, AC073135.8, CICP6, DTWD1, TRPM6, RP11-672F9.1, RP11-474N8.9, RP11-402G3.3,
RP11-157L3.6, RP11-64D22.5, SLC17A6, RP11-605P22.1, PTP4A1P6, ANTXRLP1, MRPL42P4, CKS1BP7, CTC-295J13.3, HMGN2P35, RP11-112J1.3, OR52H2P, CTNNA2, RP11-508N22.9, TRGV1, RP11-586K12.13, AC004381.8, RP11-6B6.3, NBPF5P, C3orf85, CTD-2313N18.7, UBE2L2, PRSS51, RP11-403I13.9, SI,
CTD-2285G11.1, RP13-210D15.9, CPLX3, RPL7P42, RP11-741G21.1, ALPI, ANKRD62P1, CYP4A27P, RP11-613H2.1, HSFY2, CEP164P1, LCT, SPINK7, RP11-401E9.3, SLC39A12, AF001550.9, RP11-84A14.6, RP11-303G3.6, MRPL35P3, DPPA2P4, CLVS2, CDH9, RP1-172N19.1, LGALS9DP, DEFB109B,
UGT2B17, CFAP47, PFN1P4, PARP4P3, GRM5, APOA4, RPS10P14, RP13-228J13.10, RP11-392E22.5, PPP1R2P1, AC016582.2, RP11-343C2.7, HMGN2P27, CEACAM20, GLUD1P6, RP11-404P21.9, RP11-15B24.3, LRRC7, XX-FW81066F1.2, GPR79P, PPP1R2P2, RP11-403I13.4, AP005242.1, CYP4A26P, RP11-113C12.4,
RP11-382B18.5, RP11-433C9.3, SERTM2, BP-2171C21.2, BRINP3, ANKRD18CP, MGAM2, FAM25A, RP5-937E21.8, RP11-351O2.2, CCDC196, SIGLEC22P, HMGN2P38, FAM3D, PFN1P3, ACSM4, CTD-2207L17.1, MS4A15, CHRM1, ZP3RP, DEFB109A, DUXAP8, CTXN2, AGAP13P, RFPL2,
HCG22, ZNF705A, RNASE7, RP11-77K12.5, RP11-885B4.2, SCAMP1, RP13-210D15.4, HNRNPA1P7, ARSLP1, OR51B5, RP1-37E16.12, RP11-119J18.1, AC007272.3, RP11-402G3.5, RPL23AP11, INHCAP, CLCA4, ENPP7P1, RFPL1, TMEM238L, GPR61, CTD-2547E10.6, SEMG2, RP4-533D7.3, GLUD1P2,
OR3A3, KRTAP5-2, DDN, RP11-848G14.2, ENPP7P4, AC144568.4, ZCCHC12, MBL3P, RP11-123K3.4, CALML3, RP11-454P7.3, ZNF705EP, PGBD4P3, RP11-193F5.4, AC005779.2, RP11-553K23.2, NUS1P2, RNY4P13, RP11-23J9.6, BMS1P7, AC000095.12, RP11-330M2.4, EVX1, IFITM4P, DASS-23B5.1,
RP11-213G2.1, SPTLC1P1, ANOS2P, TRIM26BP, SERPINA15P, RP11-69A21.2, RP1-172H20.4, RAB40AL, RP3-465N24.5, RPL23AP51, CCDC175, KCNK4, TDH, KCNJ4, RP11-1223D19.2, PDE4DIPP4, TRIM31, GLYCAM1, CD99P1, FAM25BP, RP11-23J9.7, AC025263.3, OR8T1P, DEFB131A, RP4-614O4.11,
CA7, KRT18P12, RP3-391O22.3, YTHDF3, SPDYE18, AC092835.2, RP11-343C2.9, PPP1R2, RP11-119D9.4, RP11-407P15.1, AC007875.2, GIMD1, RP11-369J21.13, RP11-307N16.6, CR848007.2, PTMAP4, AC009120.3, OR2A4, RP11-12A20.11, BMS1P4, FSTL5, PFN1P6, CTD-2666L21.1, AMD1P1, LDC1P,
RP11-697N18.3, LINC00674, TRPC5OS, SRP54-AS1, TPTE2P5, RSU1P2, ACMSD, RP5-1059H15.1, LMAN1L, ST3GAL1P1, RPL23AP64, RP11-55J15.2, RP11-506K19.1, KRT18P60, AFG2B, AC007228.8, FAM187B2P, TRGV2, LA16C-60H5.7, UBE2Q2P6, LILRA4, RPS21P4, BMS1P22, ACSM5P1, BMS1P17,
AC007389.1, RP11-686G8.1, CSPG4P5, RP11-342A23.1, AC055876.1, RP11-262H14.11, RPL13P6, RP11-74C1.2, RPSAP41, UPK1A, MIPEPP3, TRGV3, ALPP, EEF1DP2, ERLEC1P1, OR51K1P, RP5-875O13.6, LY6D, AC073464.7, RP11-408P14.1, FAM91A3P, R3HDML, ZNF550, UGT2B7, CCDC150P1

Transcription factor: ZNF761 (zinc finger protein 761)
